microRNA set: chr6 71376960 71403621
Species: Homo sapiens
Database: miEAA, miRBase Cluster precursor

microRNAs (2):
- hsa-mir-30a
- hsa-mir-30c-2
